Chaetodipus baileyi: curated Gene Ontology annotations
Source: UniProt-GOA
Evidence codes: ISS sequence or structural similarity

mitochondrial inner membrane (cellular component, GO:0005743)
- MT-CYB (Cytochrome b): located in, ISS

plasma membrane (cellular component, GO:0005886)
- MC1R (Melanocyte-stimulating hormone receptor): located in, ISS
